Schwann cells
Mus musculus, PanglaoDB

Organ: Brain
Germ layer: Ectoderm

Canonical markers (39):
- Itgb4 (integrin beta 4)
- Sema3b (sema domain, immunoglobulin domain (Ig), short basic domain, secreted, (semaphorin) 3B)
- Nrn1 (neuritin 1)
- Cnp (2',3'-cyclic nucleotide 3' phosphodiesterase)
- Mpz (myelin protein zero)
- Mag (myelin-associated glycoprotein)
- Olig1 (oligodendrocyte transcription factor 1)
- Gfap (glial fibrillary acidic protein)
- Matn2 (matrilin 2)
- Apod (apolipoprotein D)
- Scn7a (sodium channel, voltage-gated, type VII, alpha)
- Plp1 (proteolipid protein (myelin) 1)
- Septin9 (septin 9)
- Ccn3 (cellular communication network factor 3)
- Cthrc1 (collagen triple helix repeat containing 1)
- Cldn19 (claudin 19)
- Gpr37l1 (G protein-coupled receptor 37-like 1)
- Ndrg1 (N-myc downstream regulated gene 1)
- Cd82 (CD82 antigen)
- Prx (periaxin)
- S100b (S100 protein, beta polypeptide, neural)
- Pmp22 (peripheral myelin protein 22)
- Egfl8 (EGF-like domain 8)
- Kcna1 (potassium voltage-gated channel, shaker-related subfamily, member 1)
- Cd59a (CD59a antigen)
- Gfra3 (glial cell line derived neurotrophic factor family receptor alpha 3)
- Cmtm5 (CKLF-like MARVEL transmembrane domain containing 5)
- Stmn1 (stathmin 1)
- Aspa (aspartoacylase)
- Pou3f1 (POU domain, class 3, transcription factor 1)
- Cadm4 (cell adhesion molecule 4)
- Tagln (transgelin)
- Rxrg (retinoid X receptor gamma)
- Ngfr (nerve growth factor receptor (TNFR superfamily, member 16))
- Cryab (crystallin, alpha B)
- Sox10 (SRY (sex determining region Y)-box 10)
- Bcas1 (brain enriched myelin associated protein 1)
- Aldoc (aldolase C, fructose-bisphosphate)
- Agr2 (anterior gradient 2)

Other markers (9):
Art3, Bche, Lamc1, Tst, Bag3, Ntrk1, Npy, Lgi4, Nf2
